Organism: Homo sapiens
Source: Rat Genome Database disease ontology annotations
Evidence codes: IAGP association of genotype and phenotype

Genes annotated directly (1):
- EPB41L1 (erythrocyte membrane protein band 4.1 like 1): IAGP from ClinVar; IAGP from OMIM; IAGP from ClinVar PMID:25741868

Disease: autosomal dominant intellectual developmental disorder 11
An autosomal dominant intellectual developmental disorder that has material basis in an autosomal dominant mutation of the EPB41L1 gene on chromosome 20q11.23.
Identifier: DOID:0070041
Synonyms: autosomal dominant mental retardation 11; autosomal dominant non-syndromic intellectual disability 11; chromosome 20q11-q12 deletion syndrome; EPB41L1-RELATED CONDITION; INTELLECTUAL DISABILITY, AUTOSOMAL DOMINANT 11; MRD11
Parent terms: is a autosomal dominant intellectual developmental disorder
